10 percent of the longest transcripts of the human genome
Homo sapiens, Enrichr library Enrichr Users Contributed Lists 2020

Set type: gene lists contributed by users
Resource: https://maayanlab.cloud/Enrichr

Genes (1561):
LRRIQ1, GRIN2A, KCTD16, SYNE1, KCNN3, NSMCE2, TACC2, TENM3, CIT, ASTN1, WDR7, SNX29, ARL15, CDKL5, COMMD1, DOCK2, WWP2, DYNC1I1, IGSF11, RBM20, CDC42BPA, KCTD1, THADA, CNGB3, CNIH3,
GLIS1, UBE3D, OSBPL6, WDR27, CDH13, DLGAP1, BTBD9, CTNNA2, SPAG17, SEMA3E, CCDC73, RTN1, CPEB3, PTPRQ, ADCY2, DST, HIP1, PCCA, SBF2, METTL15, EPB41L3, PLCH1, IPO11, NRXN3, JAZF1,
SLC16A7, NDUFAF2, DPH6, NEXMIF, PIP5K1B, TMEM163, DTNA, BRINP3, ALCAM, TAOK3, CPVL, GREB1L, RPS6KA2, NRG3, CCDC60, ARHGAP6, DOK6, CACNA1B, FAM193A, TEX11, RARB, ANGPT1, FLT1, KYNU, SPEF2,
ANO10, DAAM1, PPP1R12B, SLC24A4, MAML2, TBXAS1, DISC1, RGS5, PDE1A, PLEKHA5, FSTL4, NRXN1, PCDHA9, DENND1A, CHD9, DPYD, CRHR1, LRBA, KLHL32, SYNPO2, PTCHD4, GBE1, CPNE4, SORCS1, KCTD8,
PLEKHG1, ANK1, NEDD4L, IL1RAPL1, STXBP5, NEGR1, MPDZ, SHROOM3, ANKRD44, PCDHA6, MLLT10, FMNL2, LAMA2, ANO3, CCDC192, RALYL, PDE1C, ABI3BP, LEKR1, POLA1, BBX, DDX10, SPATA13, CUX2, DACH2,
TSHR, MSRA, DCDC2, NUBPL, GRK5, TCF4, DPF3, CACNA1E, SLC4A4, PCDH9, CNTN1, ULK4, GABRA3, FANCC, GNAQ, EVL, SPATA17, COL4A6, EML5, AXDND1, HMCN2, ARID5B, DMXL1, ENOX2, MIPOL1,
LPP, PRKG1, CADM1, STXBP5L, CRYBG1, ADGRL3, SLC25A26, CTNNA1, EBF2, ABCC1, AK9, ABCA12, KIF13B, GLRA3, LCORL, SATB2, UNC79, MYO1E, EPB41L2, XRCC4, ELMO1, SOX6, ADGRB3, ALK, DOCK1,
ANKFN1, ADGB, ARHGAP22, PPP2R3A, ADAMTS20, NYAP2, PCSK6, MAD1L1, GRIP1, PAPPA, AMPH, ATE1, PHACTR2, NBAS, SHANK2, RABGAP1L, HDAC8, THSD4, CACHD1, ME3, SLC8A1, EHMT1, MDGA2, TMEM164, SASH1,
SLC35F1, SLC35F4, KCNC2, INVS, FRMD6, DOCK4, DCC, KSR2, LINC-PINT, KIF13A, SSH2, MYO6, SUGCT, NRG1, FAM227B, TMEM74, PTPRG, RGS6, NAV2, ATP11A, CHD7, PKD1L1, ANKRD11, KCNIP1, WWTR1,
VPS13D, SLCO3A1, FCHSD2, CDK19, ZEB1, LRRC4C, DNAH6, BRINP1, KHDRBS3, ATP8B4, ATG7, IQSEC1, BCL2, TTC27, COL4A5, TBC1D5, PLCXD3, ZMIZ1, BIRC6, GRIA4, PREX2, DOCK7, ABLIM2, PLD1, WDR70,
ALMS1, FOCAD, AKAP13, PRMT8, TSPAN9, KIF1B, TNKS, MARCHF1, NCOA1, R3HDM1, KCNB2, KANSL1, BCAS3, TRAPPC9, RFX3, SPIRE1, GRIN2B, MAN1C1, MITF, SOBP, DOCK11, CTNNA3, PCDHA1, EGFR, WDFY2,
SGCZ, ZFHX4, DYSF, CACNA1D, SHISA6, RAB3C, FBN2, KCNAB1, MCU, SND1, NXN, IQCH, CNTLN, PPARGC1A, PHLDB2, PRIM2, CEP112, HERC1, CDH20, PPP2R5E, PHF21A, PALM2AKAP2, RIMS1, SENP7, ARHGAP10,
ADAM12, DTNB, ABCB1, PTPRJ, VRK2, ATP10A, GABRB2, CSNK1G1, GAB4, RAPGEF6, ROR2, ARSB, MDN1, DGKG, RALGAPA1, CHL1, ANKRD6, COL28A1, GPR75-ASB3, ADAM22, ADAMTS9, RIN3, PEX5L, CHRM3, USP32,
KSR1, TRPC4, ZNF804B, HPSE2, BCKDHB, ATP8A2, PDZRN3, PCDHA4, ACOXL, NOL4, L3MBTL4, SCAI, MAST4, PLCE1, LSAMP, ARSG, PEAK1, KMT2C, CHCHD3, FOXN3, MYO16, TMEFF2, KLHL1, PLEKHM3, UNC5C,
MYO3A, MAPKAP1, ADGRD1, ARID1B, OSBPL9, ADAM32, UBAC2, EPS8, PDZD2, FGF14, LRP2, IMMP2L, HELZ, BANK1, UBR3, FER1L6, NFIA, GRIK3, DEPTOR, WDR49, CATSPERE, TENM1, NRG2, PALLD, ABL1,
SLC9A9, CHM, TULP4, MLLT3, SOX2-OT, SLC25A13, MED13L, NR6A1, RNF180, ARHGAP42, TMTC2, NLGN4X, POU6F2, ANKS1A, SV2B, MCC, TEAD1, LRRTM4, LINC01170, AGBL4, AFF3, ROBO1, OPCML, GLI3, CACNA2D3,
PLCG2, ROBO2, SLC44A5, ANTXR1, SRRM4, STIM1, CPNE8, MEF2C, TRPM3, CLYBL, RFTN1, REV3L, SPIDR, TLK1, RIPOR2, PLCXD2, RALGPS2, GRHL2, ASB3, DNAH11, CHN2, ATG10, ZRANB3, HECW2, CASK,
ADGRV1, MAP4K4, TMEM132B, PIK3C2G, CCDC146, CAMK1D, TFDP2, VWC2L, JARID2, DCLK2, CALN1, ZNF536, RYR3, DNAJC1, CTIF, CHN1, CLIC5, ANO6, PTPRK, SLC24A2, CSMD2, DYM, CLNK, SPATA16, UVRAG,
CUX1, PPP2R2B, CNNM2, TLL1, PAK3, GPC6, NEO1, PPP2R2C, DHRSX, MSRB3, NFASC, GRID2, APBB2, IGF1R, MAP4K3, CCDC141, DGKI, NTN1, CARMIL1, ADAMTSL1, SLC10A7, ST6GALNAC5, SNTB1, KCNQ1, STAB2,
RORA, NKAIN3, ATP9B, MYO1D, NMNAT2, MRTFB, ZFYVE9, TSHZ3, TRABD2B, DLG1, SGIP1, SHTN1, SEPTIN9, NR3C2, CADPS2, ST3GAL3, UTRN, FNDC3A, LYST, CRPPA, FBXL7, ANK2, PCDH15, PDS5B, COL5A1,
SLC39A11, CRIM1, FBN1, SEM1, ITGA9, ABR, CDH12, STOX2, CDH11, ARHGEF4, ARHGEF3, MAN1A1, TRDN, TPK1, EFHC2, PPP3CA, NDUFAF6, PCDHA3, RUNDC3B, MAP3K20, ADAMTS12, ST18, CLASP1, ARMCX5-GPRASP2, ADGRL2,
EYA4, MCTP1, MTHFD1L, HDAC4, PRKD1, PRDM16, SORL1, LRRC7, FAT4, DISP1, AGMO, ATP8A1, CFAP54, SEMA5A, UMAD1, GALNT17, SFMBT2, CNTN5, TMEM132C, RAP1A, ANKRD28, PAPPA2, MMP16, MTA3, ADAMTS16,
GLIS3, MECOM, GSK3B, CDK5RAP2, GPC5, ERBB4, IGSF21, DMD, RASAL2, WWC2, FAM168A, SYT9, BICC1, FAR2, RGS7, SH3RF1, FMN2, RIT2, NEK1, R3HDM2, CCSER2, DLG2, KDM4C, NPAS2, TP63,
EPHB1, AVEN, ITGA1, RBFOX3, KIF26B, RPTOR, NDST4, NLGN1, LRCH1, NEK10, AFG2A, PPM1E, EPHA3, DOCK8, SCAPER, ZNF618, CNTNAP3, KIAA0825, FGF13, PDSS2, GPR158, SDK1, PARD3B, ARFGEF3, AUTS2,
OSBPL8, TAF3, TMTC1, ADAMTS2, TRERF1, NIBAN1, BACH2, KANK1, SORBS1, DRC11, RAD51B, F13A1, SLIT1, WDPCP, TMC1, CDH23, PCSK5, RIMBP2, KATNAL2, CRADD, TNIK, ACACA, CDH2, STK32B, ADAMTS19,
WWOX, PCDHA2, DACH1, FOXP2, PSD3, RAPGEF2, TSPAN5, DNAH5, GADL1, CCDC162P, GAB2, ITGA8, GRIA1, GALNT13, COLEC12, MALRD1, VEPH1, MAP4, AMBRA1, CMSS1, KCNQ3, PLD5, OLA1, GALK2, ANXA4,
SDK2, MCPH1, COL23A1, LINC02210-CRHR1, OTUD7A, MGAT4C, LDLRAD4, CNTN3, FGGY, PATJ, FAM135B, ADK, DOCK9, CDK6, KCNIP4, COL14A1, RGL1, PRUNE2, BTRC, MPP7, STK3, RNF103-CHMP3, MAGI2, SLC1A2, GRM3,
PCDH7, SCN11A, AKAP9, MYLK, NUMB, AR, MYO9A, CCDC30, GABRB3, SYNPR, FBXL17, CUBN, KCNH1, ACBD6, LRMDA, PDLIM5, PLXDC2, PELI2, CAMK2D, MAN2A1, KLF12, EDIL3, TSPAN18, MVB12B, KCNQ5,
BRIP1, SDCCAG8, PTPRZ1, DGKB, TMCC1, DLC1, MEGF11, TOX, GABRB1, NWD2, ITGBL1, TNNI3K, DAB2IP, STX8, ADAMTS6, SPHKAP, MUC19, NTRK3, GPATCH2, ASCC3, TCF7L1, HIVEP2, STARD13, PLAC1, CAMKMT,
LINGO2, CFTR, RPH3A, AFF1, TTBK2, GPHN, NRCAM, CPA6, ANKRD17, TBC1D19, TDRD3, UGGT2, NEB, MAP2K5, PCDHGA3, TMEM178B, CLCN5, GRM8, SPOCK3, PPFIA2, RELN, COL24A1, MAP3K13, CCDC91, CADM2,
ZDHHC14, NAV1, TYW1, SCN8A, MTUS2, DIAPH2, PTPRD, USP6, EML6, NPAS3, COL11A1, SHISA9, MYO5A, SCFD2, MYRIP, AP3B1, AGBL1, FRYL, PCNX1, ARHGAP24, FRAS1, AAK1, EPB41, CACNA2D1, FRMPD4,
CNTNAP5, DNAH3, NALCN, ZNF365, FARP1, EPHA7, GNG7, CACNA1C, TMEM131, PAM, ADAM23, DSCAML1, MYOF, SETBP1, ADARB2, TTN, PLXNA4, LHFPL3, SRGAP2, TMEM117, F8, CCDC148, PCDHA8, ARHGAP44, ZHX2,
VPS8, PRKN, SPAG16, EXOC6B, TCERG1L, OTOGL, SPATA6, ZNF704, GALNT18, SVEP1, SH3KBP1, SRGAP3, OXR1, THSD7B, MBNL1, TENM4, TENM2, APBA2, AFAP1, PCDH11X, ABTB2, ENOX1, RNF220, TAB2, NTM,
SEMA3A, STAU2, ARHGAP28, ARHGEF28, KIAA1549L, ANO2, LRP1B, GUCY1A2, BMPR1B, CADPS, PTPRN2, LRFN5, JAK1, PRR16, PID1, ST7, TRIM2, UBE2E2, EXOC6, SLIT2, MAGI3, GRAMD1B, DYNC2H1, MID1, DOCK3,
COL22A1, LYRM4, TMEM135, RBMS1, SLC35F3, TMEM131L, ANK3, EXOC2, DNAH8, ADAMTS3, PDZRN4, PRKCB, TAFA4, FRMD4B, PRKAR1B, FAM184A, CNTNAP3B, ABLIM1, SYT1, CFAP299, CCNY, CORO2B, GNA14, TUSC3, GABRG3,
ITPR1, EEFSEC, SMARCA2, LRRTM3, SUCLG2, COMMD10, MED27, NEDD9, GRID1, MACF1, CACNB2, BABAM2, ATAD2B, FBXL13, AIG1, EVI5, CPS1, SRGAP1, FAF1, BCAR3, DENND1B, NLGN4Y, HTR1F, IQCM, DIS3L2,
ZFAND3, CNTN6, TBC1D1, RNF150, PBX3, RB1, SCN9A, SAMD4A, SEMA3C, PKIB, SPECC1, TBCK, SYT14, ARHGAP15, SLC22A23, ESRRG, PLEKHA7, GALNT2, NEBL, SKAP2, PCDH11Y, PDGFD, STXBP4, HS6ST3, RORB,
LRRIQ3, LHFPL6, DSE, VAT1L, SLC4A10, RFX4, BICD1, TRIO, DCHS2, RERE, SYT16, HTR2C, VPS13C, MAPK4, VPS41, MSI2, KIAA1328, PKHD1, GRM7, DLGAP2, SYN2, DNAH14, OPHN1, CHCHD6, SCHIP1,
TBL1XR1, KCNH7, PCDHGA2, PRKCA, RNLS, TRPS1, FILIP1, AFF2, KHDRBS2, SORCS3, PRKCE, RHBDD1, PRLR, TCF7L2, CPQ, ZNF423, ADAMTS17, PLPPR1, ZBTB7C, XKR6, NELL2, PRKCH, FSIP1, INSR, HDX,
ZSWIM5, CCDC171, AOAH, WWC1, RCAN2, SH3GL3, STON1, OCA2, PLCL2, JMJD1C, HIVEP3, ETV6, PHF14, KCNH8, TTC7B, PACRG, EPHB2, PEBP4, STPG2, TNRC6A, DAB1, CLEC16A, CLVS1, OLFM3, HDAC9,
CNTNAP2, BRAF, SRPK2, RALGPS1, CSGALNACT1, AGAP1, JAKMIP1, PRKDC, CNKSR2, RAPGEF4, HCRTR2, KCNMA1, ABCA13, MYT1L, WDFY4, NME7, NELL1, SSBP3, FER, LUZP2, MNAT1, FAM13A, CRB1, RSU1, CCSER1,
KAT6B, TBL1Y, CDYL2, KLHL13, COL26A1, ME1, SLCO5A1, TANC2, RUNX2, TANGO6, PDGFC, MTSS1, RBPMS, HSD17B12, CTNND2, VPS13A, UST, ARMC9, ARB2A, SUPT3H, TNR, MAST2, AK5, GRIK4, LMO7,
DNM3, EPHA6, OSBPL10, GABBR2, PBX1, NF1, ANTXR2, LYPD6B, ARAP2, SRBD1, ZCWPW2, XKR4, SIPA1L1, MOB3B, ATRX, ITPR2, DNAH10, RYR2, GNAL, GPM6A, PLCL1, ZNF804A, LMBR1, HYDIN, USP34,
PIEZO2, FUT8, PDE10A, LTBP1, AHI1, TBC1D32, NIPBL, PTPN4, METTL15P1, NBEAL1, ZNF407, SLC26A7, VWA3B, GAS7, THRB, TBC1D4, SIPA1L3, TG, EBF1, HCN1, SPOCK1, GLI2, SMAP1, PRKAG2, FMN1,
MEIS2, KIAA1217, TTLL5, INPP4B, ATF6, ARHGEF7, CDYL, INPP5A, KDM4B, ATXN7L1, LRRC49, PGM5, RAPGEF5, SULF1, THSD7A, NCOA2, ERC2, PCDHA5, TTC29, MBD5, TLN2, CYP7B1, KCND2, PARP8, FHOD3,
COL19A1, COL25A1, CEP128, RBFOX1, SMYD3, DNAH7, CACNA1A, EFNA5, REPS2, TMEM132D, TBCD, TNS3, ZNF438, OPRM1, CELF2, CNTNAP4, SNX29P2, ZNF521, TAFA1, GPC3, CACNB4, TCAF2C, PPM1H, SCMH1, CCDC149,
BNC2, DIP2B, SH3PXD2A, CDKAL1, CSMD3, FHIT, ACAP2, KCNT2, ATP2B2, DENND5B, NCOR1, TMEM108, VWF, FBXW7, MLIP, DNAH12, JAKMIP2, MIR4435-2HG, MBNL2, EPHA5, MICU1, MPPED2, CHST9, ACYP2, IQCJ-SCHIP1,
PPP1R9A, OSBPL1A, DIP2C, SOX5, GULP1, UTY, MYO1B, BAZ2B, FAM107B, KALRN, OBSCN, UNC80, PCDHA7, RPS6KA5, FOXP1, GRM5, LAMA1, PDE4D, RSPO2, MAGI1, BBS9, FILIP1L, PCDHGA1, GRIN3A, CLSTN2,
RBMS3, PCNX2, KIRREL3, ASXL3, PARD3, LDB2, RIMS2, HTT, CNTN4, PDE8B, CGNL1, ABCC4, IQGAP2, HERC2, TCF12, SAMD12, HMCN1, PDE11A, GRIA3, SIK3, ATP11C, OSBPL3, PKHD1L1, PPFIBP1, HTR4,
RNGTT, TANC1, PTPRE, ELP4, SAMD3, NCOR2, SEMA6D, HIPK2, ZBTB16, AGTPBP1, TRHDE, ITPK1, CCDC7, TBL1X, PIBF1, CELF4, HECW1, SPTBN1, NEK11, CDH8, RANBP2, PTK2, MCTP2, ZBTB20, MEI4,
FAT3, PTPN13, HSPA12A, DOCK5, ZNF827, SVIL, TMEM232, TYW1B, NTNG1, AMMECR1, VWA8, PDE4B, DDAH1, MYO3B, RANBP17, CCDC85A, MAP3K5, KCNMB2, SHC3, SORCS2, ZFHX3, NKAIN2, LDLRAD3, CREB5, FGF12,
SH3GL2, CEMIP, CDC14A, TTC6, SPON1, PIP4K2A, EGFLAM, ARNT2, SIL1, MYCBP2, AHCYL2, SKAP1, IGF2BP2, VAV3, CNBD1, CCDC3, ZMAT4, DNAH9, DPP6, COBLL1, SGMS1, NCALD, FRMD5, XIRP2, NCKAP5,
PKNOX2, TAFA2, SLC25A48, ZNF609, CERS6, SNTG2, RAI14, EXOC4, SSBP2, FREM2, SLIT3, VTI1A, EDA, CMIP, ARHGAP32, ATRNL1, CPED1, BMPR1A, EIF4G3, ZNF385B, PCLO, LCLAT1, IPCEF1, ASAP1, XYLT1,
WDFY3, BMPR2, C1QTNF3, EPB41L4A, NOX4, GFRA1, RTTN, CALD1, HS3ST4, STK33, LAMA3, CHMP3, PTGER3, FRMD4A, RBM47, ARHGAP26, MSH3, EGFEM1P, UNC13B, EYA1, DENND2B, THEMIS, FRMD3, CA10, KAZN,
UNC5D, PDE3A, DIAPH3, GRM1, CTBP2, SGCD, NAV3, FRY, NREP, KLF8, MKLN1, FGD4, CAMTA1, DMXL2, AFG1L, CDH18, ASAP2, EXT1, NXPH1, SLMAP, CLASP2, WDR72, BMPER, NHSL2, GMDS,
NAALADL2, STK39, STON1-GTF2A1L, CENPP, AOPEP, POU2F1, PRDM5, POLN, RTL4, ERC1, COBL, NDST3, RPS6KC1, GALNT10, LOXHD1, SLC2A9, PHLPP1, NPSR1, COL4A2, KCNN2, DAPK1, SORBS2, DGKH, ATXN1, XPR1,
CSRNP3, CFAP47, COP1, KCNH5, MAML3, TGFBR3, TTLL11, ANKS1B, UNC13C, PTPN14, DOCK10, PTPRR, RAP1GAP2, STON2, CORIN, CWC27, DCLK1, STXBP6, APBA1, SERGEF, FARS2, GALNTL6, MEGF10, ANO4, ZFPM2,
SLC14A2, PHKB, LEPR, SLC2A13, VAV2, SLC25A21, GALNT14, ASPH, CHSY3, GLRA2, SLC30A8, FSHR, MYO10, CCDC178, HS2ST1, USH2A, ROR1, PDE7B, SYNE2, SNTG1, NFIB, RASGRF2, MAP2, PARN, RAP1GDS1,
KCND3, PPM1L, LINGO1, CBLB, GSG1L, ADAMTSL3, HS6ST2, FTX, XXYLT1, ESR1, ITFG1, SPRY3, KCNK2, MED12L, ZSWIM6, AKAP6, GPM6B, SMG6, PITPNC1, MAMDC2, VPS53, CNTNAP3C, HECTD4, ACSS3, KDM6A,
GRIK2, MGMT, CEP85L, SHROOM4, CHST11, IQCJ, COX7B2, ST6GALNAC3, LRFN2, PVT1, EHBP1, SMOC2, NBEA, ASH1L, QTMAN, SMARCC1, COG5, DNER, MAPK10, PACS1, FUT9, DPP10, PDE3B, KIAA1958, PDE4DIP,
NHS, PTPRM, CSMD1, FYN, ARMH3, KIF6, CCBE1, PRR5L, RSRC1, MIR100HG, VPS13B, NOS1AP, FREM1, ADCY8, ATP10B, EIPR1, TJP1, ASTN2, TRPC5, GHR, PIK3CB, ZFAT, PLXNA2, GPR39, TCAF2,
MAP7, PHEX, ARID2, PHACTR1, GRB10, SPATS2L, SCLT1, CDK14, LIMCH1, HHAT, IL1RAPL2, FNDC3B, PKP4, PRICKLE2, KLHL29, STAG1, SLC44A1, CAMK4, SH3RF3, NTRK2, FPGT-TNNI3K, NCAM1, PAX5, GAREM1, ANKRD31,
FSTL5, PRKCQ, MGAT5, FTO, SV2C, AKT3, PTPRO, GPRASP2, ASIC2, ZCCHC7, MYO5B
